Set: Fused Cervical Vertebrae
Species: Homo sapiens
Database: Harmonizome dataset DisGeNET Gene-Disease Associations
Description: A congenital anomaly characterized by a joining (fusion) of two or more cervical vertebral bodies with one another. (Human Phenotype Ontology, HP_0002949)
Link: https://www.disgenet.org/browser/0/1/0/C3887527
Set type: disease
Association: gene-disease associations curated from genetic association studies
Measurement: genetic association by data aggregation from genome-wide association and other genetic association studies

Genes (15):
- CHRNG (cholinergic receptor nicotinic gamma subunit)
- DCC (DCC netrin 1 receptor)
- RBM8A (RNA binding motif protein 8A)
- FLNB (filamin B)
- FLNA (filamin A)
- RAD51 (RAD51 recombinase)
- MYH3 (myosin heavy chain 3)
- MYO18B (myosin XVIIIB)
- DNAL4 (dynein axonemal light chain 4)
- NTN1 (netrin 1)
- SALL4 (spalt like transcription factor 4)
- BMP2 (bone morphogenetic protein 2)
- FANCI (FA complementation group I)
- MEOX1 (mesenchyme homeobox 1)
- MAP3K7 (mitogen-activated protein kinase kinase kinase 7)
